# respiratory electron transport chain (GO:0022904)

Organism: Caenorhabditis elegans
Source: WormEnrichr library GO Biological Process 2018
Set type: genes annotated to a Gene Ontology biological process

Genes (33):
- C14B9.10 (Complex III subunit 9)
- cox-4 (Cytochrome c oxidase subunit 4)
- cox-5A (Cytochrome c oxidase subunit 5A, mitochondrial)
- cox-5B (COX5B-domain-containing protein)
- cox-6A (Cytochrome c oxidase subunit 6A, mitochondrial)
- cox-7C (Cytochrome c oxidase polypeptide VIIc)
- cyc-1 (Cytochrome c domain-containing protein)
- cyc-2.1 (Cytochrome c 2.1)
- cyc-2.2 (putative cytochrome c 2.2)
- dhgd-1 (D-2-hydroxyglutarate dehydrogenase, mitochondrial)
- F45H10.2 (Cytochrome b-c1 complex subunit 8)
- gas-1 (putative NADH dehydrogenase)
- isp-1 (Cytochrome b-c1 complex subunit Rieske, mitochondrial)
- K02F3.2 (putative calcium-binding mitochondrial carrier K02F3.2)
- let-721 (Electron transfer flavoprotein-ubiquinone oxidoreductase, mitochondrial)
- mev-1 (Succinate dehydrogenase cytochrome b560 subunit, mitochondrial)
- mppb-1 (Mitochondrial-processing peptidase subunit beta)
- ndua-7 (NADH dehydrogenase)
- nduf-6 (putative NADH dehydrogenase)
- ndus-8 (putative NADH dehydrogenase)
- nduv-2 (putative NADH dehydrogenase)
- nuaf-1 (putative complex I intermediate-associated protein 30, mitochondrial)
- nuo-1 (NADH dehydrogenase)
- nuo-4 (Deoxynucleoside kinase domain-containing protein;NADH dehydrogenase)
- R07E4.3 (Cytochrome b-c1 complex subunit 8)
- sdha-1 (Succinate dehydrogenase)
- sdha-2 (Succinate dehydrogenase)
- sdhb-1 (Succinate dehydrogenase)
- sdhd-1 (Putative succinate dehydrogenase)
- T02H6.11 (Cytochrome b-c1 complex subunit 7)
- T27E9.2 (Cytochrome b-c1 complex subunit 6)
- ucr-1 (Cytochrome b-c1 complex subunit 1, mitochondrial;Peptidase M16 C-terminal domain-containing protein)
- Y57A10A.29 (Succinate dehydrogenase assembly factor 2, mitochondrial)
